Gene set: heme biosynthetic process (GO:0006783)
Species: Danio rerio
Database: FishEnrichr library GO Biological Process GeneRIF
Set type: genes linked to the term through PubMed papers that mention both

Genes (9):
abcb10, blvra, blvrb, cat, hmox1a, keap1a, nfe2l2a, sod1, xgb
